Disease: focal segmental glomerulosclerosis 7
Species: Homo sapiens
Database: GenCC gene-disease validity submissions
Identifier: MONDO:0014451

Genes (1):
- PAX2 (paired box 2): definitive (autosomal dominant, ClinGen) PMID:1378753 PMID:1977575
